Organism: Saccharomyces cerevisiae S288C
Source: Gene Ontology annotations
Aspect: biological process
Evidence codes: IBA biological aspect of ancestor

Genes annotated directly (1):
- SYG1 (Syg1p): involved in, IBA

GO term: phosphate ion export across plasma membrane
The directed movement of phosphate ions (Pi) from inside of a cell, across the plasma membrane and into the extracellular region.
Identifier: GO:0180029
Parent terms: is a phosphate ion transmembrane transport; is a export across plasma membrane
